Term: exudative vitreoretinopathy
Species: Homo sapiens
Database: DISEASES (Jensen lab), knowledge channel; confidence from 1 to 5
Description: A retinal vascular disease characterized by the prevention of blood vessel formation at the edges of the retina and the hemorrhage of the blood vessels in the retina.
Identifier: DOID:0050535
Synonyms: familial exudative vitreoretinopathy; FEVR
Parent terms: is a retinal vascular disease; is a Hereditary Eye Diseases; is a Eye Abnormalities

Genes annotated directly: confidence 5, MedlinePlus (7):
CTNNB1, LRP5, FZD4, TSPAN12, KIF11, NDP, ZNF408
